# protein adenylylhydrolase activity

Organism: Xenopus tropicalis
Source: Gene Ontology annotations
Aspect: molecular function
Evidence codes: IEA electronic annotation; ISS sequence or structural similarity

Catalysis of the reaction: adenylyl-protein+ H2O = adenylate + protein; mediates the removal of an adenylyl (adenosine 5'-monophosphate; AMP group) from specific residues of target proteins.

Genes annotated directly (1):
- ficd (FIC domain containing): enables, ISS; IEA

Identifier: GO:0044603
Synonyms: protein deAMPylase activity; protein deAMPylation activity
Parent terms: is a phosphoric diester hydrolase activity; is a catalytic activity, acting on a protein
